microRNA set: NR4A2
Species: Homo sapiens
Database: miEAA, NPInter mature

microRNAs (59):
hsa-miR-1-3p, hsa-miR-105-3p, hsa-miR-1184, hsa-miR-1205, hsa-miR-1248, hsa-miR-1258, hsa-miR-1290, hsa-miR-1305, hsa-miR-1323, hsa-miR-141-3p, hsa-miR-150-3p, hsa-miR-196a-3p, hsa-miR-19a-3p, hsa-miR-19b-1-5p, hsa-miR-19b-2-5p, hsa-miR-200a-3p, hsa-miR-204-5p, hsa-miR-205-5p, hsa-miR-2052, hsa-miR-2054, hsa-miR-206, hsa-miR-211-5p, hsa-miR-2276-3p, hsa-miR-300, hsa-miR-302a-3p,
hsa-miR-302b-3p, hsa-miR-3065-3p, hsa-miR-3167, hsa-miR-340-3p, hsa-miR-365a-3p, hsa-miR-369-3p, hsa-miR-374a-3p, hsa-miR-380-3p, hsa-miR-381-3p, hsa-miR-409-3p, hsa-miR-410-3p, hsa-miR-4266, hsa-miR-4305, hsa-miR-4328, hsa-miR-493-3p, hsa-miR-495-3p, hsa-miR-499a-3p, hsa-miR-505-3p, hsa-miR-511-5p, hsa-miR-520d-3p, hsa-miR-524-3p, hsa-miR-541-3p, hsa-miR-544b, hsa-miR-548o-3p, hsa-miR-549a-3p,
hsa-miR-551b-3p, hsa-miR-553, hsa-miR-576-3p, hsa-miR-613, hsa-miR-657, hsa-miR-7-1-3p, hsa-miR-7-2-3p, hsa-miR-92b-3p, hsa-miR-95-3p
